Disease: chromosome 3q29 microdeletion syndrome
Species: Saccharomyces cerevisiae S288C
Database: Alliance of Genome Resources disease annotations
Description: A chromosomal deletion syndrome that has material basis in deletion of the chromosome 3q29 region.
Identifier: DOID:0060419
Synonyms: 3q29 recurrent deletion; 3q subtelomere deletion syndrome; 3qter deletion; microdeletion 3q29 syndrome
Parent terms: is a chromosomal deletion syndrome; is a intellectual disability; is a Developmental Disabilities
Evidence codes: IEA electronic annotation

Associated genes (1):
- CBC2 (nuclear cap-binding protein subunit CBC2): implicated via orthology, IEA based on Cbp20 (Dme)
